Organism: Homo sapiens
Source: Enrichr library CCLE Proteomics 2020
Set type: proteins with high abundance in a cell line or tissue by mass spectrometry
Resource: https://portals.broadinstitute.org/ccle

Genes (145):
NLRP10, DONSON, KLK6, SPTY2D1, DYNC2LI1, SAAL1, SFRP4, FAIM, PDGFRA, ERBB2, PROM2, ACKR3, ASH2L, TSFM, TCEAL9, ARMC8, CDS1, PKN2, ANKRD13A, TEAD3, SLC35A5, TMCO1, ERBB4, MAGEC2, EXT2,
ZNF592, NLRP2, NCOR2, CAPG, ARHGAP10, PARS2, ERAP2, TRAF7, PTPN1, ZDHHC3, UCKL1, TEAD2, FMR1, SDHC, NSD3, ZSWIM3, SMYD4, MYH4, C19orf44, HIVEP1, B4GALT4, TWSG1, SOBP, RAD18, LPCAT3,
BHMT2, ENPP5, DDHD2, ADAM17, ANXA8, PRLR, SLC16A4, ASAP3, CCNE2, LTBP3, SAMD9, TSHZ1, CFAP45, ABTB2, DECR1, KSR1, COL9A3, ZNF451, GTF2B, KAT6A, MYO18A, STARD3, CLDN7, LIMA1, RNF43,
HHIPL2, PAH, TMEM259, CDK12, MGAM, SLMAP, CDK4, TSTD1, EHD1, CBFA2T3, ST6GALNAC2, CAST, F11R, DUSP3, KIAA1614, CDH7, EXTL3, NAV1, PIP4K2C, SUCO, FBXL20, UEVLD, NAPSA, HIP1R, RAB5IF,
POP5, DOP1A, GCH1, ABTB1, SLC35H1, OTOA, MBOAT7, LSM12, TMEM97, ACOT8, LYPD6B, PLCL2, KYAT3, PLEKHJ1, MAPK13, CAMK2G, LRRC59, ITCH, MYT1, SLC22A5, DAGLB, ARL6IP1, LRRN1, EPN3, FGFR3,
LDHA, GRHL2, DZIP3, FIRRM, MAGI2, FBXO2, TRIM67, ZNF749, SLC44A2, XYLT2, GCSAML, BRF2, DEPDC1, CBLB, TEX2, NPTX1, SHROOM1, PLEKHA2, CHLSN, BMAL1

Gene set: JIMT1 BREAST TenPx03
